# protein serine/threonine phosphatase inhibitor activity (GO:0004865)

Organism: Caenorhabditis elegans
Source: WormEnrichr library Coexpression Predicted GO Molecular Function 2018
Set type: genes predicted for the term from their co-expression with genes already linked to it

Genes (118):
AH9.4, arrd-17, arx-7, B0024.3, C07H6.2, C14B9.10, C49H3.3, cal-1, cal-2, cal-8, cex-1, cfim-1, comt-5, cri-2, cyn-10, cyn-11, dhfr-1, dlc-2, dlc-3, dpy-30, E02A10.3, egl-47, eif-1, elt-4, ercc-1,
exc-9, exl-1, F14H3.12, F22B3.8, F26D11.1, F32D8.15, F37F2.2, F42H10.6, F49C12.12, F56C11.3, flp-21, flp-22, glna-3, gpa-14, gpc-1, gst-43, hint-3, hpo-18, iscu-1, K03A1.4, lsm-1, lsm-7, lsm-8, M106.7, mab-5,
mdt-31, moc-6, mrt-2, natb-1, ndx-4, ndx-8, nhr-277, nimk-1, nmat-2, nxt-1, pfn-3, phy-3, pif-1, plp-2, pqn-68, psf-2, R07E4.3, R13D11.4, rab-19, rgs-2, ric-4, rnp-2, rpac-19, rpb-10, rpb-12,
rpb-6, rpb-9, scbp-2, seb-2, ska-1, snai-1, snr-5, snt-3, snt-6, snu-13, sod-4, sra-2, sro-1, stg-1, str-139, str-149, str-221, str-222, str-236, str-240, str-247, str-252, str-77, str-97, sulp-3,
T13F2.2, T23G4.2, T27E9.2, taf-13, tin-13, tppp-1, trx-4, tsen-34, twk-23, uev-2, ufc-1, W05B10.4, Y38E10A.8, Y39B6A.3, Y39G8C.2, Y47G6A.13, Y73B6A.1, ZC155.2
